# Beta-oxidation of pristanoyl-CoA

Organism: Homo sapiens
Source: Harmonizome dataset Reactome Pathways 2024
Set type: pathway
Association: protein-pathway associations from curated pathways
Measurement: association by literature curation

Genes (9):
- ACOX2 (acyl-CoA oxidase 2)
- ACOX3 (acyl-CoA oxidase 3, pristanoyl)
- ACOT8 (acyl-CoA thioesterase 8)
- CROT (carnitine O-octanoyltransferase)
- AMACR (alpha-methylacyl-CoA racemase)
- HSD17B4 (hydroxysteroid 17-beta dehydrogenase 4)
- SCP2 (sterol carrier protein 2)
- ACOXL (acyl-CoA oxidase like)
- CRAT (carnitine O-acetyltransferase)

Link: https://reactome.org/PathwayBrowser/#/R-HSA-389887
